Organism: Aspergillus nidulans FGSC A4
Source: Gene Ontology annotations
Aspect: biological process
Evidence codes: IEA electronic annotation; IMP mutant phenotype

Genes annotated directly (2):
- ANIA_08021 (protein vmaA): acts upstream of or within, IMP PMID:14993324
- pacC (protein pacC): involved in, IEA

GO term: cellular response to alkaline pH
Any process that results in a change in state or activity of a cell (in terms of movement, secretion, enzyme production, gene expression, etc.) as a result of a pH stimulus with pH > 7. pH is a measure of the acidity or basicity of an aqueous solution.
Identifier: GO:0071469
Synonyms: cellular response to basic pH
Parent terms: is a response to alkaline pH; is a cellular response to pH
